# ureteric bud formation

Organism: Homo sapiens
Source: Gene Ontology annotations
Aspect: biological process
Evidence codes: IEA electronic annotation; ISS sequence or structural similarity

The developmental process pertaining to the initial formation of the ureteric bud from the Wolffian duct. This process begins when the bud protrudes from the duct and ends when it is a recognizable bud.

Genes annotated directly (4):
- GREM1 (gremlin 1, DAN family BMP antagonist): involved in, IEA
- NOG (noggin): involved in, IEA
- GDNF (glial cell derived neurotrophic factor): involved in, IEA
- GATA3 (GATA binding protein 3): involved in, ISS; IEA

Identifier: GO:0060676
Parent terms: is a mesonephric tubule formation; part of ureteric bud morphogenesis
